# MYOG C2C12 MM9

Organism: Mus musculus (genes given as human orthologs)
Source: ChEA3, ENCODE ChIP-seq library
Content: genes bound by the factor in one ENCODE ChIP-seq experiment

Putative targets (269):
CNIH2, GEMIN4, H3C1, AMDHD2, DAGLA, TTLL7, NFE2L2, SYNC, CXCL1, DST, LGALS1, H1-3, CDC42SE2, B3GALT4, NCOA1, CDKN3, MRPS34, PIAS2, MIR675, CDK5R1, ZC3H10, TRIAP1, BLOC1S3, ST3GAL1, ACTG1,
NSMCE4A, UBP1, BTBD1, TRAPPC6A, GMCL1, H2AC20, RUNX2, TPD52, MYH9, SLC43A2, HP1BP3, PSMC3IP, NPR3, SLC2A13, DROSHA, MIR2861, DONSON, ABCC5, PIM3, KTI12, FAM131A, PFN1, H2BP2, LINS1, SH3GLB1,
PCYOX1L, RGS19, SDC4, NSG1, NEAT1, MALAT1, TADA2A, MTA2, WHRN, ARL4C, CCDC85B, SCO2, STK11, NDST2, PPFIA4, USP36, RYR3, SNORD49B, ASB7, GAR1, CITED2, TMEM109, SLC25A11, TPCN1, LAMA5,
EMC8, ADO, KLF10, NME1, LASP1, CHMP2A, SPAG7, RTN4, MYCBP, PDCD2L, ZC3HAV1L, HNRNPA0, RPS10, PANK4, TNNT2, H1-4, DES, UBC, BLOC1S1, H1-1, RPL29, NIBAN2, YWHAH, UNC5B, RAPGEF1,
SETD6, PAM16, FKBP2, RASL11A, STARD3, SLC9A9, INPP5E, IRX2, H2BC21, VIM, ZC3H18, NLE1, DAPK3, POLG2, SIPA1, SPG21, LHFPL2, C2CD2L, H2BC6, SOX11, MTDH, CHRNA1, HES6, CNIH3, HNRNPU,
FRMPD1, A4GALT, PAIP2, GTF2A2, CMTR1, ABCB6, UHMK1, WDFY3, RNF167, MIR21, SPRY2, KAT6B, PDF, HSD17B8, TRIM3, SIRT7, RBM15B, HNRNPL, CDK9, FOXM1, AVPI1, ZCCHC14, UBR5, EGR1, JUNB,
DHRS11, PNPO, ID3, SLF2, RNF19A, SUGT1, NR2F6, HNRNPR, LMLN, PHF20L1, PHLDA1, DMPK, PCM1, DIP2B, NME3, BAG3, SNORD65, FAM89B, DUSP6, LRRC8B, ISG20L2, RPL41, STMN1, RAD54L2, OXA1L,
NAB1, MLF2, TMTC4, PVALB, STON2, SLC71A1, TAF10, TELO2, GET1, FAM219B, SIX1, AEBP2, LGR4, RFC5, TUSC1, SNORD49A, CAMK2N2, GAS1, SAC3D1, ID1, RPL10A, H1-2, TMEM120B, ABI2, YIPF2,
SCCPDH, DRC10, SEC31A, COX5A, SCAMP3, SORCS2, PDK4, KLHL11, UBE2G2, GADD45G, ACTL10, PRPF6, MORC3, TOMM5, RAB3D, NOL7, RHOB, UBE2B, MIR3960, MBTD1, DTD2, RBKS, TRIO, HSPA8, MMAA,
IPO7, DDX46, MAP4K2, PLA2R1, SRXN1, ZBTB42, PMEPA1, MUS81, CHRNG, RHNO1, EME2, H2AC21, KRTAP1-5, JUN, MYOD1, SACK1H, ZFP36, TM7SF2, ZFP36L2, RIMBP3, MYC, COX4I1, H2AX, ECI1, KLF16,
HOXC12, CALM1, GATC, RNF19B, NCS1, ASCL5, PCNP, GPX1, H1-5, METTL25B, SAMD10, TUSC2, ACTL6A, UTP18, BABAM2, SKIL, CCNL1, PDPK1, CDC37L1
